alae variant WBPhenotype:0000202
Caenorhabditis elegans, WormEnrichr library RNAi Phenotypes WormBase 2018

Set type: genes associated with a phenotype

Genes (15):
rack-1, pnk-4, pash-1, ain-2, acn-1, alg-1, hbl-1, cut-4, tim-1, lin-42, dcr-1, kin-20, cki-1, apl-1, lin-41
